microRNA set: regulation of BMP signaling pathway
Species: Homo sapiens
Database: miEAA, miRPathDB GO Biological process mature

microRNAs (10):
- hsa-let-7a-3p
- hsa-miR-100-5p
- hsa-miR-128-1-5p
- hsa-miR-128-2-5p
- hsa-miR-146a-5p
- hsa-miR-200b-3p
- hsa-miR-200c-3p
- hsa-miR-212-3p
- hsa-miR-34c-5p
- hsa-miR-452-5p
